positive regulation of SMAD protein signal transduction
Mus musculus, Gene Ontology annotations

Any process that increases the rate, frequency or extent of SMAD protein signal transduction.

Identifier: GO:0060391
Parent terms: is a regulation of SMAD protein signal transduction; is a positive regulation of transmembrane receptor protein serine/threonine kinase signaling pathway; is a positive regulation of intracellular signal transduction
Regulates: positively regulates SMAD protein signal transduction
Aspect: biological process
Evidence codes: IDA direct assay; IEA electronic annotation; IGI genetic interaction; IMP mutant phenotype; ISO sequence orthology; ISS sequence or structural similarity

Genes annotated directly (23):
- Acvr1 (activin A receptor, type 1): involved in, IMP (has input Smad2; occurs in atrioventricular canal endocardium; part of BMP signaling pathway) PMID:16140292; IEA; ISO
- Amh (anti-Mullerian hormone): involved in, ISO
- Atoh8 (atonal bHLH transcription factor 8): involved in, ISS; IEA; ISO
- Bmp10 (bone morphogenetic protein 10): involved in, IDA (part of BMP signaling pathway) PMID:16798733; IEA; ISO
- Bmp2 (bone morphogenetic protein 2): acts upstream of, IDA (part of BMP signaling pathway; occurs in smooth muscle cell of the pulmonary artery) PMID:18382765 | acts upstream of or within, ISO | involved in, ISS; ISO
- Bmp4 (bone morphogenetic protein 4): involved in, ISS; IEA; ISO
- Bmp6 (bone morphogenetic protein 6): involved in, IMP (occurs in liver; has input Smad1; part of BMP signaling pathway; occurs in liver; has input Smad5) PMID:19252488; IEA; ISO
- Bmpr2 (bone morphogenetic protein receptor type 2): acts upstream of or within, ISO | involved in, IEA; ISO
- D130043K22Rik (RIKEN cDNA D130043K22 gene): acts upstream of or within, ISO PMID:28334068
- Dab2 (disabled 2, mitogen-responsive phosphoprotein): involved in, ISO
- Gdf11 (growth differentiation factor 11): involved in, IDA PMID:16845371; ISS; IEA; ISO
- Gdf6 (growth differentiation factor 6): involved in, IMP PMID:26774823; ISS; IEA; ISO
- Glce (glucuronyl C5-epimerase): involved in, ISO; IEA
- Jak2 (Janus kinase 2): acts upstream of or within, ISO PMID:28334068
- Lgals9 (lectin, galactose binding, soluble 9): involved in, IMP (occurs in induced T-regulatory cell) PMID:25065622
- Nup93 (nucleoporin 93): involved in, IDA PMID:26878725; IEA; ISO
- Parp1 (poly (ADP-ribose) polymerase family, member 1): involved in, ISO
- Pparg (peroxisome proliferator activated receptor gamma): involved in, IGI with Lrp1 (occurs in lung) PMID:31023188
- Smad4 (SMAD family member 4): involved in, IMP PMID:14691138
- Tgfb1 (transforming growth factor, beta 1): involved in, IDA (part of transforming growth factor beta receptor signaling pathway) PMID:12773577; ISS; IEA; ISO
- Tgfb2 (transforming growth factor, beta 2): involved in, IDA (part of transforming growth factor beta receptor signaling pathway) PMID:12773577; IEA; ISO
- Tgfb3 (transforming growth factor, beta 3): involved in, IMP (part of transforming growth factor beta receptor signaling pathway) PMID:14691138; IEA
- Tgfbr3 (transforming growth factor, beta receptor III): involved in, IMP (part of transforming growth factor beta receptor signaling pathway) PMID:17295310; ISO

Genes annotated directly: involved in, IEA; ISO (18):
Acvr2a, Acvrl1, Bmp5, Bmp7, Bmper, Bmpr1a, Csnk2b, Eng, Gdf2, Gdf5, Gdf7, Hfe, Inhba, Nodal, Smad3, Tgfbr1, Tgfbr2, Twsg1
